Organism: Xenopus laevis
Source: Alliance of Genome Resources disease annotations
Evidence codes: IEA electronic annotation

Associated genes (4):
- ctla4.L (cytotoxic T-lymphocyte associated protein 4 L homeolog): implicated via orthology, IEA based on CTLA4 (Hsa)
- ctla4.S (cytotoxic T-lymphocyte associated protein 4 S homeolog): implicated via orthology, IEA based on CTLA4 (Hsa)
- nefh.L (neurofilament heavy chain L homeolog): implicated via orthology, IEA based on NEFH (Hsa)
- nefh.S (neurofilament heavy chain S homeolog): implicated via orthology, IEA based on NEFH (Hsa)

Disease: monoclonal gammopathy of uncertain significance
A blood protein disease that is characterized by the presence of an abnormal protein called monoclonal protein in the blood.
Identifier: DOID:7442
Synonyms: benign monoclonal gammopathies; benign monoclonal gammopathy; MGUS; monoclonal gammopathy of undetermined significance
Parent terms: is a plasma cell neoplasm; is a Paraproteinemias; is a Hypergammaglobulinemia
